scutellar bristle
Drosophila melanogaster, FlyBase phenotype annotations (phenotypic class, or the anatomical structure affected)

A macrochaeta of the scutellum. Each scutellum bears two pairs of these, located close to the lateroposterior margin of the scutellum, with one pair being anterior to the other.

Identifier: FBbt:00004312
Synonyms: scutellar seta
Parent terms: is a macrochaeta; is a adult thoracic mechanosensory chaeta; is a bristle of mesothoracic tergum; part of scutellum
Child terms with annotated genes: anterior scutellar bristle (24); posterior scutellar bristle (40)

Genes whose perturbation gives this phenotype (108):
- ac (achaete): ac<3B> PMID:10207068; ac<Sm.0.9> (increased number) PMID:21041480
- amos (absent MD neurons and olfactory sensilla): amos<Tft> (increased number)
- ap (apterous): ap<KO2> (decreased number) PMID:37804590; ap<KO1> (decreased number) PMID:37804590
- Appl (beta amyloid protein precursor-like): Appl<d> PMID:15385958
- Art3 (Arginine methyltransferase 3): Art3<Ebox> PMID:35472319
- AsnRS (Asparaginyl-tRNA synthetase): AsnRS<ts2> PMID:8683095; AsnRS<16> PMID:8683095; AsnRS<2> PMID:8683095
- aux (auxilin): aux<I670K> (ectopic) PMID:16682530
- betaTub60D (beta-Tubulin at 60D): βTub60D<Pin-1>
- bk (buckled): bk<1>
- brc (brachymacrochaetae): brc<1>
- bsc (bent scutellars): bsc<3>
- C62 (C62): C62<C62> PMID:1627479
- CG32137 (uncharacterized protein): BicDR<71> (increased number) PMID:38264934
- Chi (Chip): Chi<E> (increased number) PMID:16259974; Chi<e5.5> (increased number) PMID:20730086; Chi<E> (increased number) PMID:20580820; 1 more
- chif (chiffon): chif<PS55> PMID:10477296; chif<4> PMID:10477296; chif<1> PMID:10477296
- chn (charlatan): chn<ECJ1> (somatic clone) PMID:15703278
- ci (cubitus interruptus): ci<Ce-2>
- crc (cryptocephal): crc<1> PMID:10924469
- crooked-setae (crooked setae): crooked-setae<2>
- ct (cut): ct<K> PMID:2558282
- Dark (Death-associated APAF1-related killer): Dark<k11502> (ectopic) PMID:10619023
- Debcl (Death executioner Bcl-2): Debcl<KO-unspecified> (increased number) PMID:19088092; Debcl<22> (increased number) PMID:19088092
- Delta (delta): Delta<CS20> (increased number) PMID:16168983; Delta<RevF10> (increased number) PMID:27623778
- dhm (dark hairy margins): dhm<1>
- Dph5 (Diphthamide methyltransferase): Dph5<Ebox> PMID:35472319
- dpp (decapentaplegic): dpp<hr27> PMID:6804094; dpp<hr4> PMID:6804094
- E(spl)m8-HLH (Enhancer of split m8, helix-loop-helix): E(spl)m8-HLH<K1K2mut> PMID:9735368
- E(spl)mbeta-HLH (Enhancer of split mbeta, helix-loop-helix): E(spl)mβ-HLH<12-11> (increased number) PMID:30526271
- ed (echinoid): ed<4.12> (ectopic) PMID:14627723
- eEF1gamma (eukaryotic translation elongation factor 1 gamma): eEF1γ<A42> (ectopic) PMID:19841092; eEF1γ<A28> (ectopic) PMID:19841092
- fc (faulty chaetae): fc<1>
- gbb (glass bottom boat): gbb<4> (ectopic) PMID:10353905; gbb<1> PMID:10353905; gbb<4> PMID:10353905
- H (Hairless): H<1> PMID:10446264; H<2> PMID:10446264
- Hcf (Host cell factor): Hcf<HR1> (ectopic) PMID:29588363
- hfp (half pint): hfp<EP3058> PMID:14993190
- Hsp83 (Heat shock protein 83): Hsp83<P582> (increased number) PMID:17183707; Hsp83<9J1> (increased number) PMID:17183707
- hth (homothorax): hth<Meis1-P2> (somatic clone) PMID:10704395
- Khc (Kinesin heavy chain): Khc<20> (somatic clone) PMID:10749933; Khc<27> (somatic clone) PMID:10749933
- lawc (leg arista wing complex): lawc<p1> PMID:10388823
- lncRNA:SMRG (Scutellar Macrochaetes Regulatory Gene): lncRNA:SMRG<M> (increased number) PMID:30526271
- mam (mastermind): mam<H.UAS> PMID:10545243
- Mat89Ba (Maternal transcript 89Ba): Mat89Ba<Ebox> PMID:35472319
- mir-9a (mir-9a stem loop): mir-9a<unspecified> PMID:24360277; mir-9a<J22> (ectopic) PMID:17015424
- mir-bft (bereft): mir-bft<24> PMID:12019237; mir-bft<225> PMID:12019237; mir-bft<6> PMID:12019237
- mirr (mirror): mirr<P1> (maternal effect) PMID:9136934
- msc (melanoscutellum): msc<1>
- N (Notch): N<XK11> (increased number) PMID:16168983; N<55e11> (increased number) PMID:27623778; N<spl-1> PMID:19415625; 5 more
- NAT1 (NAT1): NAT1<ex1> (increased number) PMID:17716306
- Nop56 (Nop56): Nop56<Ebox> PMID:35472319
- O-fut1 (O-fucosyltransferase 1): Ofut1<SH2260> (somatic clone) PMID:12909620
- Oce (Ocellarless): Oce<1>
- Orc4 (Origin recognition complex subunit 4): Orc4<Y162C> PMID:31818869
- pit (pitchoune): pit<Ebox> PMID:35472319
- pnr (pannier): pnr<V1> PMID:8824191; pnr<D4> PMID:8807299; pnr<D1> PMID:9367989; 5 more
- ppan (peter pan): ppan<Ebox> PMID:35472319
- Ppcs (Phosphopantothenoylcysteine synthetase): Ppcs<1> (ectopic)
- pph (polyphenic): pph<1>
- Pri (Prickly): Pri<1>
- Psn (Presenilin): Psn<V272A.PEPC.L> PMID:16713961; Psn<A79V.PEPC.L> PMID:16713961; Psn<A246E.PEPC.L> PMID:16713961; 6 more
- ptc (patched): ptc<16> PMID:8306973; ptc<G20> PMID:8306973; ptc<9> PMID:8306973; 2 more
- pyd (polychaetoid): pyd<66>
- ra (rase): ra<2>
- Rab6 (Rab6): Rab6<BN7> PMID:10459009; Rab6<eAS1> PMID:10459009; Rab6<BU1> PMID:10459009; 2 more
- Rbf (Retinoblastoma-family protein): Rbf<14> PMID:10603353
- RpL12 (Ribosomal protein L12): RpL12<K3A> PMID:35981051; RpL12<K3Y> (female) PMID:35981051
- RpL14 (Ribosomal protein L14): RpL14<1> PMID:17927810
- RpL32 (Ribosomal protein L32): RpL32<Ebox> PMID:35472319
- RpLP0-like (Ribosomal protein LP0-like): RpLP0-like<Ebox> PMID:35472319
- RpS13 (Ribosomal protein S13): RpS13<1> PMID:17927810
- RpS20 (Ribosomal protein S20): RpS20<Ebox> PMID:35472319
- RpS23 (Ribosomal protein S23): RpS23<R67K> PMID:33495632
- RpS24 (Ribosomal protein S24): RpS24<SH2053> PMID:35472319
- RpS3 (Ribosomal protein S3): RpS3<prv11> PMID:9539436; RpS3<Plac92> PMID:9539436; RpS3<prv9> PMID:9539436
- rss (reduced scutellars and sternitals): rss<1>
- S (Star): S<Kojak> PMID:10068471
- Sam-S (S-adenosylmethionine Synthetase): Sams<M6> PMID:9613611; Sams<M6> (germline clone) PMID:9613611
- sbr (small bristles): sbr<18>; sbr<19>
- sc (scute): sc<9>; sc<41i>; sc<V2> PMID:12783795; 34 more
- sca (scabrous): sca<dc> (ectopic); sca<BP2> (ectopic) PMID:14627723
- scal (scabrous-like): scal<1>
- Scn (Scutenick): Scn<1>
- sd (scalloped): sd<ry+> PMID:2981758
- shf (shifted): shf<2>; shf<x33> PMID:15691766
- Sirt1 (Sirtuin 1): Sirt1<2A-7-11> (increased number) PMID:27623778
- skd (skuld): skd<2> (ectopic) PMID:29588363
- sloth1 (sloth 1): sloth1<KO> PMID:36346220
- sloth2 (sloth 2): sloth2<KO> PMID:36346220
- sm (smooth): sm<3> PMID:9178010; sm<1> PMID:9178010
- Smr (Smrter): Smr<G0060> (ectopic, somatic clone) PMID:23213409; Smr<BG01648> (ectopic) PMID:23213409; Smr<G0060> (somatic clone) PMID:23213409
- sna (snail): sna<Sco>; sna<Sco-rv8> PMID:10552298
- SpdS (Spermidine Synthase): SpdS<Ebox> PMID:35472319
- ss (spineless): ss<37b>
- Ssdp (Sequence-specific single-stranded DNA-binding protein): Ssdp<L7> (increased number) PMID:20730086
- stg (string): stg<4> PMID:9409832; stg<S114302b> PMID:9409832; stg<S096705b> PMID:9409832; 1 more
- sxc (super sex combs): sxc<C941Y> (increased number) PMID:39535175
- tant (tantalus): tant<2> (increased number) PMID:11397012
- TBPH (TAR DNA-binding protein-43 homolog): TBPH<Δ142> (increased number) PMID:23042786; TBPH<GD6943> (increased number) PMID:23042786; TBPH<Q367X> (increased number) PMID:23042786
- TER94 (Transitional endoplasmic reticulum 94): TER94<k15502> (somatic clone) PMID:10564274
- Tom (Twin of m4): Tom<105> PMID:10662650
- Trf2 (TATA box binding protein-related factor 2): Trf2<P1> (ectopic) PMID:17015475
- tup (tailup): tup<d03613> (increased number) PMID:16259974; tup<d03613> (increased number) PMID:20580820; tup<isl-1> (somatic clone, increased number) PMID:16259974; 1 more
- unk (unkempt): unk<R11> PMID:1339381; unk<CHS20> PMID:1339381; unk<R31> PMID:1339381; 4 more
- ush (u-shaped): ush<rev3> PMID:9367989; ush<rev24> PMID:9367989; ush<SW42> PMID:9367989
- vg (vestigial): vg<ext1> PMID:1909676
- wcd (wicked): wcd<Ebox> PMID:35472319
- wdn (wings down): wdn<181> (maternal effect) PMID:1592256; wdn<48> (maternal effect) PMID:1592256
- Ype (Yippee): Ype<s-1> (female, increased number) PMID:35266526; Ype<Δ1> (increased number, male, pharate adult stage) PMID:35266526; Ype<Chi-A> (increased number, male) PMID:35266526; 1 more
- Zw10 (Zeste-white 10): Zw10<4> PMID:4631596; Zw10<5> PMID:4631596

Further genes annotated to more specific terms (38):
ber, Burs, CtBP, cu, Cyt-c-d, Dscam1, E(f), emc, Erect, flw, fout, frc, fu, gig, grdf, grunt, hh, jv, lqfR, M(2)58F, M(3)96CF, M(3)99E, muc, pad, pic,
rk, Su(ss), telegraph, tsh, tyw, U, uex, ups, upt, usdy, vri, wds, wg
